Organism: Rattus norvegicus
Source: MSigDB C2, Enrichment Map gene sets
Note: members projected from human orthologs

Genes (31):
Jun Prkcz Myd88 Ikbkg Il1r2 Map3k7 Map2k6 Il1rap Chuk Il1rn Il1b Il1r1 Rela Ikbkb Tab2 Tollip Sqstm1 Il1a Ube2n Erc1 Irak1 Mapk8 Irak3 Prkci Ticam2
Nfkb1 Casp1 Pik3r1 Map3k3 Traf6 Irak4

Pathway: PID_IL1_PATHWAY
